microglia development
Canis lupus familiaris, Gene Ontology annotations

The process aimed at the progression of a microglial cell over time, from initial commitment of the cell to a specific fate, to the fully functional differentiated cell.

Identifier: GO:0014005
Synonyms: microglial cell development
Parent terms: is a glial cell development; is a myeloid cell development; part of microglia differentiation
Aspect: biological process
Evidence codes: IEA electronic annotation

Genes annotated directly (1):
- NRROS (negative regulator of reactive oxygen species): involved in, IEA
